Organism: Candida tropicalis MYA-3404
Source: Gene Ontology annotations
Aspect: biological process
Evidence codes: IEA electronic annotation

Genes annotated directly (3):
- ADR1 (DNA-binding transcription factor): acts upstream of or within, IEA
- MDH1 (malate dehydrogenase): acts upstream of or within, IEA
- PCK1 (phosphoenolpyruvate carboxykinase): acts upstream of or within, IEA

GO term: citrate metabolic process
The chemical reactions and pathways involving citrate, 2-hydroxy-1,2,3-propanetricarboxylate. Citrate is widely distributed in nature and is an important intermediate in the TCA cycle and the glyoxylate cycle.
Identifier: GO:0006101
Synonyms: citrate metabolism
Parent terms: is a tricarboxylic acid metabolic process
